# killing of cells of another organism

Organism: Sus scrofa
Source: Gene Ontology annotations
Aspect: biological process
Evidence codes: IBA biological aspect of ancestor; IEA electronic annotation

Any process in an organism that results in the killing of cells of another organism, including in some cases the death of the other organism. Killing here refers to the induction of death in one cell by another cell, not cell-autonomous death due to internal or other environmental conditions.

Genes annotated directly (1):
- DEFB128 (defensin beta 128): involved in, IBA; IEA

Genes annotated directly: involved in, IEA (12):
C6, C7, C8A, C8B, C8G, C9, CPSF6, CST11, H2BC11, LCE3B, PGLYRP1, S100A12

Genes annotated directly: involved in, IBA (6):
A0A8D0V7A2, A0A8D0YLA6, DEFB115, DEFB125, GNLY, LOC100521232

Further genes annotated to more specific terms (7):
GBP1, PCYOX1L, MPO, AZU1, ELANE, DAO, F2

Identifier: GO:0031640
Synonyms: killing of cells of other organism
Parent terms: is a cell killing; is a disruption of cell in another organism
Child terms with annotated genes: cytolysis in another organism (1); neutrophil-mediated killing of symbiont cell (6)
